# Hematopoietic stem cell differentiation

Organism: Homo sapiens
Source: Harmonizome dataset WikiPathways Pathways 2024
Set type: pathway
Association: protein-pathway associations from curated pathways
Measurement: association by literature curation

The process in which a relatively unspecialized cell acquires specialized features of a hematopoietic stem cell. A stem cell is a cell that retains the ability to divide and proliferate throughout life to provide progenitor cells that can differentiate into specialized cells. (Gene Ontology, GO_0060218)

Genes (55):
- LEF1 (lymphoid enhancer binding factor 1)
- KCNH2 (potassium voltage-gated channel subfamily H member 2)
- FOSB (FosB proto-oncogene, AP-1 transcription factor subunit)
- FOS (Fos proto-oncogene, AP-1 transcription factor subunit)
- ITGA2B (integrin subunit alpha 2b)
- PIM1 (Pim-1 proto-oncogene, serine/threonine kinase)
- ABO (ABO, alpha 1-3-N-acetylgalactosaminyltransferase and alpha 1-3-galactosyltransferase)
- CSF1 (colony stimulating factor 1)
- MXI1 (MAX interactor 1, dimerization protein)
- LYL1 (LYL1 basic helix-loop-helix family member)
- CXCR4 (C-X-C motif chemokine receptor 4)
- CSF2 (colony stimulating factor 2)
- GATA2 (GATA binding protein 2)
- RHOH (ras homolog family member H)
- CD34 (CD34 molecule)
- SPI1 (Spi-1 proto-oncogene)
- NFE2 (nuclear factor, erythroid 2)
- HMGN5 (high mobility group nucleosome binding domain 5)
- IL1A (interleukin 1 alpha)
- CBFA2T3 (CBFA2/RUNX1 partner transcriptional co-repressor 3)
- ITGB3 (integrin subunit beta 3)
- IL3 (interleukin 3)
- KITLG (KIT ligand)
- NOTCH1 (notch receptor 1)
- NFATC2 (nuclear factor of activated T cells 2)
- TNXB (tenascin XB)
- ZNF835 (zinc finger protein 835)
- GATA1 (GATA binding protein 1)
- CSF3 (colony stimulating factor 3)
- TPO (thyroid peroxidase)
- TRAF3IP3 (TRAF3 interacting protein 3)
- ACVR1B (activin A receptor type 1B)
- VAV1 (vav guanine nucleotide exchange factor 1)
- SEC14L2 (SEC14 like lipid binding 2)
- RUNX1 (RUNX family transcription factor 1)
- THRB (thyroid hormone receptor beta)
- HES6 (hes family bHLH transcription factor 6)
- IL5 (interleukin 5)
- CIITA (class II major histocompatibility complex transactivator)
- RIOK3 (RIO kinase 3)
- KLF1 (KLF transcription factor 1)
- TRIM29 (tripartite motif containing 29)
- MYB (MYB proto-oncogene, transcription factor)
- GYPA (glycophorin A (MNS blood group))
- LMO2 (LIM domain only 2)
- GP9 (glycoprotein IX platelet)
- MUC1 (mucin 1, cell surface associated)
- STAT5A (signal transducer and activator of transcription 5A)
- IL6 (interleukin 6)
- FLI1 (Fli-1 proto-oncogene, ETS transcription factor)
- IRF5 (interferon regulatory factor 5)
- EPO (erythropoietin)
- IKZF1 (IKAROS family zinc finger 1)
- IL1B (interleukin 1 beta)
- NCKAP1L (NCK associated protein 1 like)

Link: https://www.wikipathways.org/pathways/WP2849.html
